Organism: Homo sapiens
Source: Enrichr library Rummagene signatures
Set type: gene sets mined from supplementary tables of open-access papers
Resource: https://rummagene.com/

Labelled up (107):
ACLY APOC1 ARF4 ARHGAP1 ASPA B3GALT2 B3GNT2 BCL2 BMPR1B CAB39L CANT1 CAST CCDC8 CD28 CDC42BPB CDH11 CEP41 CFAP263 CLPTM1L COX18 COX6A1 CTSO DAG1 DIP2A DNAJA1
DYNLL1 ELF4 ELOVL6 ENG ENO2 ERGIC1 ESYT1 EYA1 FGD4 FOS FZD6 GALNT4 GEM GOLPH3 GORASP2 GPATCH2 GSPT2 HSP90B1 HSP90B2P HSPA5 HSPH1 IQGAP1 IRF2BP2 ITGA4 ITGB1
JOSD1 KCNE5 KLF2 LAPTM4A LGALS3BP LRP10 MAP3K13 MCM6 MED6 MEF2A MEIS2 MIF NPNT OCIAD2 PCNX1 PDCD10 PDGFD PIEZO1 PIGW PLPP1 POC1B-GALNT4 POFUT2 POLK PON3 PPDPF
PTEN RECQL RHOQ RPS2 RPS6KA6 SEMA5A SGMS2 SH3PXD2A SLC35F5 SLC40A1 SLC44A1 SLC5A3 SOD3 SPTLC1 STAU2 SYNPO2 SYNPR TAF1C TGFB1I1 TGFB3 THBD TM9SF1 TMEM185B TMEM200B TMEM43
TMEM47 TMEM64 TNFSF10 TPPP3 TRIL TUBA1A WLS

Set: PMC8931935-JCB 202104022 DataS2.xlsx-Venn Down-Up correlation-Common To Our Bioset And DMD But Not In Others
Study: PMC8931935
